Transcription factor: PAX6 (paired box 6)
Species: Homo sapiens
Database: ChEA3 tissue library, adipose
Content: genes co-expressed with the factor in samples of this tissue

Co-expressed genes (300):
STX1B, AIPL1, CNGB1, GAD2, SYT5, SLC38A11, YWHAQP5, CREG2, TMPRSS3, CES3, RP11-583F2.1, RTEL1P1, MED12L, TLR10, RALYL, AC073065.3, XKR6, CA13, GPR22, PRLHR, SIM2, KPNB1, CCDC144CP, PCDHA5, NINL,
LIPH, CAMK2B, CACNG2, TEX21P, TVP23A, BMPR1AP1, CYP4F3, FOXL2NB, SLC17A8, RP11-503N18.5, PPARA, RP11-617J18.1, PLCE1, PAX1, EPPK1, PRRG3, USP49, KCNJ2, IL5RA, TFAP2C, ONECUT2, TRIM41, CYP1A2, PDE6B, GCNT4,
KICS2, OCLN, DLX6, EEF1A1P14, TBX5, RP11-229P13.2, EXPH5, ACSL6, ZNF678, AMER3, ABHD18, SCN3B, APOBEC3D, MOGAT3, AHDC1, RUNX3, SLC35F1, PAX5, NPAS3, TGIF2, COMMD4, SKIDA1, HEPACAM, ZNF570, HINFP,
IFT56, AC073055.2, AL513523.1, AL513523.2, SHANK2, RP5-994D16.11, ANKS1B, CTSLP2, B3GNT7, RND2, ERVMER34-1, ADH6, FAM110B, SYT14, NRXN3, P2RX4, GAREM1, AP000925.2, ST7L, SLC3A1, EYA1, LRRC69, H4C15, SNX27, GPR135,
ATP1B2, HS3ST2, OSBPL6, DAPP1, ASB15, PDZD7, FANK1, KSR2, WDR31, PXMP4, CEP41, BTBD7P1, NPFFR1, CPEB1, LRRC4C, SHC4, COG7, ZDHHC2, CSMD1, NT5DC3, GABBR2, SERTAD4, SRCIN1, GNAZ, CDH7,
RP11-480O10.2, CCNI2, TOX4, PDE10A, NUDT6, CTD-2369P2.10, RP11-350G24.2, GINS4, APBA1, TMCO6, TNFRSF13C, LDB3, CENPQ, ZNF100, RIC3, RAP2C, RPS7P4, CDH15, SLC4A8, DNMT3A, RAB21, TBR1, RP11-334E6.2, KCNJ5, CARMIL1,
SRSF6, ARID3A, AMMECR1, SLC14A1, RP11-93O17.2, RIPPLY3, MMS22L, ANO5, CNR2, LLNLF-187D8.1, KIAA1210, CELF4, PITX1, TNFSF13B, AC000367.1, EGLN3, LYRM4, ZNF584, EFCAB3, REEP1, CHIC2, Z97634.3, RPS2P45, MYO9A, MPZL3,
RP11-473P24.2, SHOX, NCALD, ISG20, RAD52, KAT7, KLHL8, PCNX2, SRGAP1, HMGN1P14, MARVELD3, BMPR1B, PCDHB9, PCDHGA10, FAM234B, KXD1, TTC7B, PDGFA, PAK3, ZSCAN26, PIGX, KLHL7, SLITRK5, RP11-628J14.1, CNKSR2,
PTS, CD226, SPATA17, GRM3, FBXL17, SLC15A1, RPS3AP46, HAUS3, ACVR2A, SCIN, GJD2, ZNF527, RBM43, CEBPZOS, CNTLN, ANK3, ZNF578, ERCC4, TTC9C, PRRT2, PAN3, AFMID, SMG1P7, CACNA1D, SAG,
SH2D4A, ZNF26, SLC35E2A, RAD51C, NEUROD2, ZNF286B, DNAJC25, TMEM134, UBTFL9, GDPGP1, SLC41A2, RP4-569D19.5, FAM110D, HAUS5, SLC1A6, REX1BD, KAT8, MTTP, RFC3, SYT12, DOK2, DSTYK, CAMK1D, EFCAB11, PLEKHA3,
NMD3, CHST5, COA6, ZNF70, RAB12, PHIP, PIAS2, WDR43, KRABD5, SCYL3, SLFN13, GRIN2B, U2AF1L4, ZNF268, MRPS23, GPR35, ZNF284, FAM174B, TMEM144, HSBP1L1, IKZF3, CACNB4, KBTBD7, KBTBD4, MTA2,
VAMP2, IPO9, MS4A10, AP4S1, MGAT4C, PARD6B, CCL5, HIVEP3, SENP2, PIGR, OTUD7B, ZNF66, ZNF414, HNF1B, SPATA4, FBXO48, TKFC, VPS33A, CDKAL1, METTL9, TRNT1, TTLL5, PCDHB1, PDZD8, TIAL1
